microRNA set: CDP-diacylglycerol metabolic process
Species: Mus musculus
Database: miEAA, miRPathDB GO Biological process mature

microRNAs (2):
mmu-miR-3113-5p, mmu-miR-687
